Gene set: PMC4851740 F3
Species: Homo sapiens
Database: Enrichr library PFOCR Pathways 2023
Study: PMC4851740
Set type: genes read from a pathway figure of a published paper
Resource: https://pfocr.wikipathways.org/

Genes (10):
CDH5, EPHA2, MMP14, MMP2, NODAL, NOTCH4, TF, TFPI2, TRF, TWIST1
